creb3
Homo sapiens, Harmonizome dataset GeneRIF Biological Term Annotations

cAMP responsive element binding protein 3. This gene encodes a transcription factor that is a member of the leucine zipper family of DNA binding proteins. This protein binds to the cAMP-response element and regulates cell proliferation. The protein interacts with host cell factor C1, which also associates with the herpes simplex virus (HSV) protein VP16 that induces transcription of HSV immediate-early genes. This protein and VP16 both bind to the same site on host cell factor C1. It is thought that the interaction between this protein and host cell factor C1 plays a role in the establishment of latency during HSV infection. This protein also plays a role in leukocyte migration, tumor suppression, and endoplasmic reticulum stress-associated protein degradation. Additional transcript variants have been identified, but their biological validity has not been determined.[provided by RefSeq, Nov 2009] (NCBI Entrez Gene Database, 10488)

Set type: biological term
Association: gene-biological term associations from literature-supported statements describing functions of genes
Measurement: association by literature curation

Genes (2):
CREB3, GSK3B
